Organism: Mus musculus
Source: Enrichr library MGI Mammalian Phenotype 2017
Set type: genes associated with a phenotype

Genes (10):
- Nmnat2 (nicotinamide nucleotide adenylyltransferase 2)
- Pax3 (paired box 3)
- Wt1 (WT1 transcription factor)
- Frem1 (Fras1 related extracellular matrix protein 1)
- Kif7 (kinesin family member 7)
- Lox (lysyl oxidase)
- Met (met proto-oncogene, receptor tyrosine kinase)
- Pdgfra (platelet derived growth factor receptor, alpha polypeptide)
- Fgfrl1 (fibroblast growth factor receptor-like 1)
- Slit3 (slit guidance ligand 3)

Gene set: MP:0012251 abnormal diaphragm development
